# positive regulation of neurotransmitter secretion (GO:0001956)

Organism: Caenorhabditis elegans
Source: WormEnrichr library GO Biological Process AutoRIF Predicted zscore
Set type: genes predicted for the term from their co-expression with genes already linked to it

Genes (200):
H10E21.5, K02F2.5, nrsn-1, pitp-1, rimb-1, dyn-1, unc-10, acy-2, cal-4, marc-5, nsf-1, rabx-5, cab-1, F25E5.16, daf-5, nssp-70, sol-1, lge-1, ckr-2, glr-1, lgc-39, apt-9, VM106R.1, egl-21, tmem-132,
gpa-7, flp-1, lron-5, egl-8, dop-5, egl-2, pdf-1, W05H12.1, npr-7, trp-2, egl-36, mec-9, lev-10, pgal-1, flp-9, unc-103, dmsr-1, gar-2, ccb-1, tbc-8, nanp-1, F19C6.3, abts-3, glc-3, dmsr-8,
ubc-17, daf-37, eat-6, qui-1, gpr-158, pkc-1, unc-18, tom-1, rab-3, glb-25, unc-11, npr-3, lfi-1, ncx-4, sipa-1, cha-1, F20D6.8, cmk-1, madd-4, npr-10, pll-1, cpna-5, gar-1, grk-2, unc-79,
mfsd-6, cdka-1, cah-2, unc-36, unc-25, twk-2, egl-3, trk-1, sul-2, amt-3, unc-1, T12A7.2, scd-2, fmil-1, C03H5.6, gpcp-1, slo-2, mca-3, T04C9.1, gbb-2, F32B5.7, avr-14, cah-6, twk-39, crf-1,
pghm-1, mec-18, nep-11, gnrr-4, eat-4, unc-104, ptl-1, che-7, clip-1, npr-16, jnk-1, pdfr-1, prhg-1, unc-80, snt-4, snet-1, DH11.5, syd-1, exp-2, kin-1, dkf-2, cest-19, kvs-3, H01G02.3, ZK265.7,
clh-2, dgk-3, seb-3, T28D6.5, ZK721.3, jip-1, ilcr-1, ssr-2, tyra-3, mec-1, pde-3, unc-77, shl-1, lgc-46, frm-8, F28E10.1, F10E7.9, nep-21, Y50D7A.8, Y106G6G.2, unc-13, lgc-58, cho-1, F20A1.4, pde-1,
twk-17, snn-1, unc-7, unc-58, F21D12.3, lgc-56, K05F1.6, rgs-6, ZC581.9, mgl-3, kcnl-3, dop-2, mpz-1, F54G2.1, sue-1, drn-1, twk-43, unc-2, dgk-1, nca-2, ida-1, K09E4.4, nlp-14, F54C9.7, Y54G2A.26,
Y73F8A.5, npr-18, pde-4, rpy-1, dgk-5, tag-180, srsy-2, tbc-16, arcp-1, ckr-1, snt-1, sbt-1, rbf-1, glr-5, unc-17, rga-6, kcnl-1, aex-3, unc-16, unc-9, plc-1, unc-41, npr-2, nrx-1, C26D10.6
